Organism: Homo sapiens
Source: miEAA, miRWalk GO mature

microRNAs (29):
- hsa-let-7b-5p
- hsa-miR-1-3p
- hsa-miR-122-5p
- hsa-miR-124-3p
- hsa-miR-128-3p
- hsa-miR-130a-3p
- hsa-miR-130b-3p
- hsa-miR-148b-3p
- hsa-miR-149-5p
- hsa-miR-155-5p
- hsa-miR-16-5p
- hsa-miR-185-5p
- hsa-miR-196a-5p
- hsa-miR-19b-3p
- hsa-miR-223-3p
- hsa-miR-26b-3p
- hsa-miR-26b-5p
- hsa-miR-30a-5p
- hsa-miR-324-5p
- hsa-miR-335-5p
- hsa-miR-34a-5p
- hsa-miR-615-3p
- hsa-miR-7-5p
- hsa-miR-744-5p
- hsa-miR-877-3p
- hsa-miR-92a-3p
- hsa-miR-92b-3p
- hsa-miR-93-5p
- hsa-miR-96-5p

microRNA set: GO0034383 low density lipoprotein particle clearance
